abnormal primary somatosensory cortex morphology
Mus musculus (genes given as human orthologs), Harmonizome dataset MPO Gene-Phenotype Associations

any structural anomaly of the area of the postcentral gyrus and central sulcus that is involved in somatic sensation (Mammalian Phenotype Ontology, MP_0000860)

Link: http://www.informatics.jax.org/searches/Phat.cgi?id=MP:0000860
Set type: phenotype
Association: gene-phenotype associations from phenotyping studies of knockout mice
Measurement: association by various assays depending on phenotype

Genes (13):
- ADCY1 (adenylate cyclase 1)
- ASPM (assembly factor for spindle microtubules)
- BDNF (brain derived neurotrophic factor)
- BHLHE22 (basic helix-loop-helix family member e22)
- EPHA4 (EPH receptor A4)
- GAP43 (growth associated protein 43)
- GRIN2B (glutamate ionotropic receptor NMDA type subunit 2B)
- LEF1 (lymphoid enhancer binding factor 1)
- NR2F1 (nuclear receptor subfamily 2 group F member 1)
- NTRK2 (neurotrophic receptor tyrosine kinase 2)
- PLXNA4 (plexin A4)
- RIMS1 (regulating synaptic membrane exocytosis 1)
- SLC6A4 (solute carrier family 6 member 4)
